# NR1H4 (nuclear receptor subfamily 1 group H member 4)

Organism: Homo sapiens
Source: ChEA3 tissue library, urinary
Content: genes co-expressed with the factor in samples of this tissue

Co-expressed genes (300):
FAM149A, BCO1, ALDH1A1, P3H2, SLC17A3, CTSL3P, FAH, ABCC2, CRYZ, TRIM15, TLR3, RP11-652G5.2, TMEM176B, TRGVA, ZNF736P12Y, DNAI1, AGMO, DECR1, AIFM1, LTO1P1, TMEM59, GSTK1, BATF2, ZNF736P4Y, FBXL5,
WASHC3, RNLS, SNX10, THPO, METTL9, DNAAF11, RNF135, C11orf52, SLCO4C1, PSME1, BIVM, SPP1, MTIF3, HCFC1R1, TRIM60P5Y, SKAP1, TRAV8-2, DDX43P3, LRRC23, PROS1, TMEM219, NLRP6, GAL3ST1, TMEM171, RGS14,
LACTB2, DERA, FCN2, TSPAN12, UBE2V1P3, CD81, RP11-578F21.6, SLC17A2, USH1C, PLA2G12B, UBE2L6, CANX, LYG1, SLC35D2, RP11-255M6.1, XXBAC-BPG170G13.31, SYT13, SGK2, TRIM10, TRPT1, CNDP2, UQCRC1, VCAM1, MAT2B, SLC2A2,
PAM, NMNAT1P3, TMBIM6, SIRPD, C9orf50, TEX264, TRBV8-2, FRMD7, ACP2, BDP1P, TRIM60P10Y, SPMIP6, COX7A2, INMT-MINDY4, CTD-2350C19.5, RP11-715J22.1, RHOXF1, BIVM-ERCC5, HYAL6P, TMEM140, CLDN2, GET3, SPX, CTD-2587H24.4, CHST9,
AC007326.12, CTD-2027I19.2, PNPLA4, CLRN3, TOM1L1, RP11-453O22.1, CABCOCO1, PMM1, AC002985.3, RIBC1, METTL27, ASIP, SHBG, FAM81B, RALYL, CFI, RP11-127H13.1, HAVCR2, NDUFV2, ELOVL7, RP3-369A17.6, CCL15-CCL14, NUDT12, CAT, AC068533.7,
DDO, ANGPTL8, GAS2L3, EIF1, NYX, NSMCE1, SLC28A1, PRDX5, AK4P1, RARRES2, SLC12A1, HNF4G, RERG, RP11-96F8.1, ECH1, SLC25A30, PPIB, ARSL, EPHX2, ASL, AMACR, RP11-703I16.2, LRRK2, SLC44A3, BIRC3,
MTM1, AC098784.1, PMF1-BGLAP, MTCH2, ANXA4, DOK4, CPQ, ACO2, MYO7B, PPP1R14A, NPM2, ENPP3, GNS, ABHD6, UMAD1, ELOCP35, SERPINA6, SPAG7, COX7A1, HTRA1, RP11-790L1.3, CDY12P, CDY13P, ODAD4, DEFA7P,
MYRF, DHX58, GLOD5, HPRT1P3, USP9YP18, RPS29P28, USP9YP12, REXO1L10P, RP13-34L8.8, RP11-107P7.2, RP11-17E15.1, USP9YP27, RP5-874C20.8, CDHR2, USP9YP11, NHEJ1, RAB9AP2, RAB9AP5, RP13-77O11.12, AC010154.2, RAB9AP4, CDY8P, IGHVII-65-1, RP1-91N13.1, RP1-85D24.4,
IL32, AC007322.5, MTND4LP25, ELOCP12, ELOCP6, ITGB7, RP11-100N3.2, IGHVII-62-1, MTND1P12, RP11-450H5.3, RP1-197O17.3, AC005042.1, AC006499.9, AC008622.1, AC008641.1, AC010518.3, AC011380.1, AC012363.1, AC015818.6, AC016734.1, AC018902.1, AC022210.1, AC026449.1, AC055866.1, AC069499.1,
AC073130.2, AC087499.8, AC096649.1, AC104581.1, AC105009.1, AC126407.1, AL135842.1, AL138751.1, AL158839.1, AL162426.1, AL356135.1, AP001888.1, CH17-184J24.2, CH17-184J24.3, CH17-184J24.4, CH17-220P3.1, CH17-220P3.2, CH17-220P3.3, CR759815.1, CR847794.1, CT476828.1, CT476828.10, CT476828.12, CT476828.13, CT476828.14,
CT476828.16, CT476828.17, CT476828.18, CT476828.19, CT476828.2, CT476828.23, CT476828.24, CT476828.25, CT476828.3, CT476828.4, CT476828.6, CT476828.9, CTD-3216D2.4, DASS-397D15.4, GU182339.6, GU182354.3, GU182358.3, IGHD1-1, IGHD1-14, IGHD1-20, IGHD1-26, IGHD1-7, IGHD1OR15-1A, IGHD1OR15-1B, IGHD2-21,
IGHD2-8, IGHD4-11, IGHD4-17, IGHD4-23, IGHD4-4, IGHD4OR15-4A, IGHD4OR15-4B, IGHD5-12, IGHD5-18, IGHD5-24, IGHD5-5, IGHD5OR15-5A, IGHD5OR15-5B, IGHD6-13, IGHD6-19, IGHD6-25, IGHD6-6, IGHD7-27, IGHV1OR16-2, IGHVIII-22-2, NMTRS-TGA3-1, OFD1P13Y, RP1-66C13.2, RP11-144A16.5, RP11-145M9.2
